# abnormal intestinal epithelium morphology

Organism: Rattus norvegicus
Source: Rat Genome Database, Mammalian Phenotype annotations

any structural anomaly of the cellular avascular layer of the digestive tube passing from the stomach to the anus

Genes whose perturbation gives this phenotype (1):
- Men1 (menin 1): PMID:15054094

Identifier: MP:0000488
Parent terms: is a abnormal intestine morphology
